# mmu-miR-26a-5p

Organism: Mus musculus
Source: Enrichr library miRTarBase 2017
Set type: experimentally supported targets of a microRNA
Resource: http://mirtarbase.mbc.nctu.edu.tw/

Genes (412):
Abca1 Abca5 Abhd17b Abi2 Ablim1 Abr Acbd5 Acox3 Acsl3 Adcy1 Adi1 Adipor2 Afg1l Agpat3 Alg2 Amot Ank2 Ankhd1 Ankrd11 Anks1 Anks1b Ap1s2 Apba1 Apc Apcdd1
Arcn1 Arf1 Arfrp1 Arhgef26 Armcx2 Arnt Arpp19 Arsb Asap2 Asb1 Atad2 Atf2 Atg16l1 Atp1a2 Atp2c1 Atp6ap1 Atp6v0e2 Atpaf2 AU040320 Bcl6 Bcl7c Bicd2 Bmp2k Bmpr1a Bnip2
Bpnt2 Btbd3 C15ORF41 C1ql3 C5ORF24 C5ORF51 C6ORF106 Capn10 Cbx5 Ccn2 Ccnc Ccnj Cd93 Cd99l2 Cdc50a Cdk13 Cdr2l Cds2 Ceacam18 Celsr2 Cep350 Cercam Chordc1 Ckap4 Clk1
Cpeb2 Cplx2 Cpsf2 Crebzf Cs Ctdsp2 CTSV Cyp51 Dab1 Dcun1d2 Ddhd2 Ddit4 Ddx17 Ddx3y Degs1 Dgki Dhcr7 Dip2a Dip2b Diras2 Dlat Dlg2 Dlg5 Dll1 Dmxl1
Dmxl2 Dnaaf10 Dnm1 Dnm1l Dock4 Dot1l Eaf1 Egr1 Elavl2 Elfn2 Entpd7 Ep300 Ephb2 Eps15 Eps8 Ercc6 Ero1b Etnk1 Ezh2 Fa2h Fam76b Fbxo11 Fbxw11 Fem1b Fkbp1a
Fkbp1b Fmn2 Fnip1 Fnip2 Foxk2 Fubp1 Gabrg3 Galnt10 Galnt15 Galnt7 Gcnt1 Glb1 Glce Glmp Glrb Gnao1 Gnaq Gnb4 Gne Gng12 Golm1 Gpam Gphr Gprin3 Gria2
Gria4 Grin3a Gsr Hdx Hectd4 Hip1 Hipk1 Hmgcll1 Homer1 Hp1bp3 Hsd11b1 Hspa13 Huwe1 Igdcc4 Ipo9 Itgb1 Itprid2 Itsn2 Jagn1 Jarid2 Kalrn Kbtbd2 Kcnh1 Kcnh7 Kcnj2
Kcnk1 Kctd7 Kdelr2 KIAA0368 KIAA1549L Kif3b Kitl Klf13 Klhl42 Klhl5 Knop1 Kpna2 Kpna4 Kpnb1 L1cam Laptm4a Leng8 Lhfpl3 Lman1 Lmbrd1 Lnpep Lonrf3 Lrrc58 Lrrn3 Lrrtm1
Lsamp Luzp1 Lysmd4 Map1a Map2 Map2k4 Mapk9 Marcksl1 Mat2a Mdn1 Mef2c Megf9 Mesd Mgat4a Mims2 Mlf2 Mllt11 Mmp16 Mob1a Mob1b Mrfap1 Mrpl45 Msantd1 mt-Co2 Mtmr1
Mtx2 Mysm1 N4bp2 N4bp2l2 Nacc2 Ncan Ndfip2 Nfix Nol4 Npat Nrarp Nrsn1 Nts Nudcd3 Nudt11 Nudt19 Nus1 Osbpl2 Osbpl8 Otud1 Parp14 Patz1 Pcdh20 Pgam5 Pgr
Pgrmc2 Phf6 Pigm Pik3r3 Plbd2 Plp1 Pmepa1 Pnrc1 Polb POM121C Ppig Ppp1r9a Ppp1r9b Ppp3r1 Psip1 Pten Ptprd Ptprg Purg Qki Ralgps1 Rapgef6 Rdh13 Relch Rgs17
Rhobtb3 Rhoq Ripk2 Rnf138 Rnf141 Rnf187 Rnf216 Rragc Rragd Sall1 Sapcd2 Sbno1 Scamp3 Scamp5 Scn2a Scrn1 Sdc2 Sec63 Sema6a Sema6d Septin2 Serinc1 Serinc3 Serpinf1 Sestd1
Sgpp1 Sgtb Sh3d19 Sh3pxd2b Shc4 Shtn1 Slc16a7 Slc19a2 Slc1a1 Slc23a1 Slc24a2 Slc25a46 Slc2a13 Slc30a1 Slc35d2 SLC35E2B Slc36a1 Slc38a2 Slc4a8 Slc7a1 Slc9a2 Smad4 Socs4 Socs6 Sos1
Sox6 Spast Spock2 Spred3 Srcin1 Srprb Sst St8sia4 Stk39 Stradb Strbp Sumf2 Synj1 Syt2 Tab2 Tanc2 Taok1 Tasor Tbc1d12 Tbc1d23 Tbc1d30 Tbr1 Tcf4 Tecpr2 Tent4a
Thnsl1 Thsd7b Tlcd5 Tmem135 Tmem164 Tmem184b Tmem263 Tmem43 Tmem87b Tmf1 Tmod1 Tmod2 Tnfrsf21 Tnks2 Tnpo1 Tnrc6a Tnrc6c Tob1 Tomm40 Tpd52 Trak1 Trp53inp1 Trpc3 Tspan12 Tspan2
Ttc14 Ttpal Tulp3 Txnrd3 Ube2k Ube2l3 Ube2q1 Ube2ql1 Ubn1 Ubr3 Ulk1 Usp22 Usp25 Usp33 Usp40 Vbp1 Vps26a Vps37a Wasf2 Wdr37 Wnk1 Wnt5a Wwtr1 Xxylt1 Ypel1
Ythdf3 Ywhae Zbtb9 Zdbf2 Zdhhc6 Zeb2 Zfp608 Zic2 Zik1 Zkscan1 Zmym4 ZNF563
